Organism: Mus musculus
Source: Alliance of Genome Resources disease annotations
Evidence codes: IEA electronic annotation; TAS traceable author statement

Associated genes (12):
- Efemp2 (epidermal growth factor-containing fibulin-like extracellular matrix protein 2): implicated, TAS PMID:23636094 | implicated via orthology, IEA based on EFEMP2 (Hsa)
- Mir145a (microRNA 145a): marker via orthology, IEA based on MIR145 (Hsa)
- Eln (elastin): implicated via orthology, IEA based on ELN (Hsa)
- Serpine1 (serine (or cysteine) peptidase inhibitor, clade E, member 1): implicated via orthology, IEA based on Serpine1 (Rno)
- Atp7a (ATPase, copper transporting, alpha polypeptide): implicated, TAS (Atp7a<Mo-blo>) PMID:3385878; TAS (Atp7a<Mo-blo>) PMID:1115218
- Hdac4 (histone deacetylase 4): marker via orthology, IEA based on HDAC4 (Hsa)
- Ptger4 (prostaglandin E receptor 4 (subtype EP4)): marker via orthology, IEA based on PTGER4 (Hsa)
- Edn2 (endothelin 2): marker via orthology, IEA based on EDN2 (Hsa)
- Fbn1 (fibrillin 1): implicated via orthology, IEA based on FBN1 (Hsa)
- Aoc3 (amine oxidase, copper containing 3): implicated via orthology, IEA based on Aoc3 (Rno)
- Spp1 (secreted phosphoprotein 1): marker via orthology, IEA based on SPP1 (Hsa)
- Klf15 (Kruppel-like transcription factor 15): implicated, TAS (Klf15<tm1Jain>) PMID:20375365

Further genes annotated to more specific terms (89):
- Ccl2 (C-C motif chemokine ligand 2)
- Timp3 (tissue inhibitor of metalloproteinase 3)
- Tgfbr1 (transforming growth factor, beta receptor I)
- Ahcyl (adenosylhomocysteinase like)
- H2-Eb2 (histocompatibility 2, class II antigen E beta2)
- Mmp1b (matrix metallopeptidase 1b (interstitial collagenase))
- Timp2 (tissue inhibitor of metalloproteinase 2)
- Adam10 (a disintegrin and metallopeptidase domain 10)
- Smad2 (SMAD family member 2)
- Timp4 (tissue inhibitor of metalloproteinase 4)
- Il10 (interleukin 10)
- Kng2 (kininogen 2)
- Ace (angiotensin I converting enzyme)
- Mmp3 (matrix metallopeptidase 3)
- Actbl2 (actin, beta-like 2)
- Hmox1 (heme oxygenase 1)
- Mtr (5-methyltetrahydrofolate-homocysteine methyltransferase)
- Mmp2 (matrix metallopeptidase 2)
- Crp (C-reactive protein, pentraxin-related)
- Pon1 (paraoxonase 1)
- Nos2 (nitric oxide synthase 2, inducible)
- Adm (adrenomedullin)
- Postn (periostin, osteoblast specific factor)
- Mapk8 (mitogen-activated protein kinase 8)
- P2ry12 (purinergic receptor P2Y, G-protein coupled 12)
- Tgfb2 (transforming growth factor, beta 2)
- Mmp14 (matrix metallopeptidase 14 (membrane-inserted))
- Mthfd1 (methylenetetrahydrofolate dehydrogenase (NADP+ dependent), methenyltetrahydrofolate cyclohydrolase, formyltetrahydrofolate synthase)
- Ahcy (S-adenosylhomocysteine hydrolase)
- Mthfr (methylenetetrahydrofolate reductase)
- Mtrr (5-methyltetrahydrofolate-homocysteine methyltransferase reductase)
- Miat (myocardial infarction associated transcript (non-protein coding))
- Ormdl1 (ORM1-like 1 (S. cerevisiae))
- Mylk (myosin, light polypeptide kinase)
- Actb (actin, beta)
- Dab2ip (disabled 2 interacting protein)
- Foxe3 (forkhead box E3)
- Apoe (apolipoprotein E)
- Adam17 (a disintegrin and metallopeptidase domain 17)
- Csf2 (colony stimulating factor 2 (granulocyte-macrophage))
- Prkg1 (protein kinase, cGMP-dependent, type I)
- Nr1h3 (nuclear receptor subfamily 1, group H, member 3)
- Flna (filamin, alpha)
- Tgfb3 (transforming growth factor, beta 3)
- Mfap5 (microfibrillar associated protein 5)
- Mmp12 (matrix metallopeptidase 12)
- Myh11 (myosin, heavy polypeptide 11, smooth muscle)
- Ormdl3 (ORM1-like 3 (S. cerevisiae))
- Casp3 (caspase 3)
- Sod2 (superoxide dismutase 2, mitochondrial)
- Ifng (interferon gamma)
- Cxcl10 (C-X-C motif chemokine ligand 10)
- Acta1 (actin alpha 1, skeletal muscle)
- Fasl (Fas ligand)
- Tgfbr2 (transforming growth factor, beta receptor II)
- Mmp1a (matrix metallopeptidase 1a (interstitial collagenase))
- Thsd4 (thrombospondin, type I, domain containing 4)
- Cxcl9 (C-X-C motif chemokine ligand 9)
- Slc19a1 (solute carrier family 19 (folate transporter), member 1)
- Actg2 (actin, gamma 2, smooth muscle, enteric)
- Nnmt (nicotinamide N-methyltransferase)
- Sell (selectin, lymphocyte)
- Acta2 (actin alpha 2, smooth muscle, aorta)
- Mir363 (microRNA 363)
- Fto (FTO alpha-ketoglutarate dependent dioxygenase)
- Timp1 (tissue inhibitor of metalloproteinase 1)
- Mmp8 (matrix metallopeptidase 8)
- Sort1 (sortilin 1)
- Col1a1 (collagen, type I, alpha 1)
- Pla2g7 (phospholipase A2, group VII (platelet-activating factor acetylhydrolase, plasma))
- Ezh2 (enhancer of zeste 2 polycomb repressive complex 2 subunit)
- Itgam (integrin alpha M)
- Mir140 (microRNA 140)
- Lox (lysyl oxidase)
- Col6a3 (collagen, type VI, alpha 3)
- Smad3 (SMAD family member 3)
- Tyms (thymidylate synthase)
- Actc1 (actin, alpha, cardiac muscle 1)
- Folh1 (folate hydrolase 1)
- Ehf (ets homologous factor)
- Mmp13 (matrix metallopeptidase 13)
- Ormdl2 (ORM1-like 2 (S. cerevisiae))
- Il1b (interleukin 1 beta)
- Actg1 (actin, gamma, cytoplasmic 1)
- Cxcr3 (C-X-C motif chemokine receptor 3)
- H2-Eb1 (histocompatibility 2, class II antigen E beta)
- Itgav (integrin alpha V)
- H2-Aa (histocompatibility 2, class II antigen A, alpha)
- Mmp9 (matrix metallopeptidase 9)

Disease: aortic aneurysm
An aortic disease that is characterized by an enlargement (dilation) of the aorta to greater than 1.5 times normal size.
Identifier: DOID:3627
Synonyms: Aortic Aneurysms; AORTIC DILATATION
Parent terms: is a aortic disease; is a Aneurysm
Child terms with annotated genes: Loeys-Dietz syndrome (9); thoracic aortic aneurysm (38); abdominal aortic aneurysm (57)
